# embryonic digit morphogenesis

Organism: Canis lupus familiaris
Source: Gene Ontology annotations
Aspect: biological process
Evidence codes: IEA electronic annotation

The process, occurring in the embryo, by which the anatomical structures of the digit are generated and organized. A digit is one of the terminal divisions of an appendage, such as a finger or toe.

Genes annotated directly: involved in, IEA (10):
HDAC1, INTU, MAP3K20, NOG, OSR1, PRICKLE1, SALL1, SMAD4, TBX2, TMEM107

Further genes annotated to more specific terms (1):
MSX1

Identifier: GO:0042733
Parent terms: is a embryonic morphogenesis; part of embryonic limb morphogenesis
Child terms with annotated genes: embryonic nail plate morphogenesis (2)
